animal organ morphogenesis
Sus scrofa, Gene Ontology annotations

Morphogenesis of an animal organ. An organ is defined as a tissue or set of tissues that work together to perform a specific function or functions. Morphogenesis is the process in which anatomical structures are generated and organized. Organs are commonly observed as visibly distinct structures, but may also exist as loosely associated clusters of cells that work together to perform a specific function or functions.

Identifier: GO:0009887
Parent terms: is a anatomical structure morphogenesis; part of animal organ development
Child terms with annotated genes: heart morphogenesis (108); gland morphogenesis (9); genitalia morphogenesis (5); odontogenesis (38); skin morphogenesis (5); embryonic organ morphogenesis (97); muscle organ morphogenesis (33); animal organ formation (10); skeletal system morphogenesis (68); brain morphogenesis (3); trabecula formation (5); bone morphogenesis (25); lung morphogenesis (6); kidney morphogenesis (32); uterus morphogenesis (3); mesenchyme morphogenesis (20); sensory organ morphogenesis (80)
Aspect: biological process
Further genes annotated only to more specific terms: 301
Evidence codes: IBA biological aspect of ancestor; IEA electronic annotation

Genes annotated directly: involved in, IBA (9):
PBX2, MEIS2, ASXL2, PBX4, FOXF2, PBX1, FOXF1, ASXL3, MEIS3

Genes annotated directly: involved in, IEA (14):
- A0A286ZWZ6
- COL9A1 (collagen type IX alpha 1 chain)
- FBN2 (fibrillin 2)
- FBN3 (fibrillin 3)
- LAMA5 (laminin subunit alpha 5)
- MSX1 (msh homeobox 1)
- MSX2 (msh homeobox 2)
- MYO7A (myosin VIIA)
- NEK8 (NIMA related kinase 8)
- PITX2 (paired like homeodomain 2)
- PRICKLE1 (prickle planar cell polarity protein 1)
- SFRP4 (secreted frizzled related protein 4)
- TCAP (titin-cap)
- TGFB3 (transforming growth factor beta 3)
